Organism: Gallus gallus
Source: singleCellBase
Tissue: Limb

Markers, PMID 31117954 (1):
PRRX1

Markers, PMID 31117954 (1):
- PRRX1 (paired related homeobox 1)

Cell type: Limb cells, Limb
Subtypes: Limb mesenchyme
Papers: A single-cell transcriptomic atlas of the developing chicken limb
